microRNA set: GATAD1
Species: Homo sapiens
Database: miEAA, miRTarBase mature

microRNAs (92):
- hsa-miR-106a-5p
- hsa-miR-106b-5p
- hsa-miR-1245a
- hsa-miR-125a-3p
- hsa-miR-1267
- hsa-miR-1270
- hsa-miR-129-5p
- hsa-miR-1304-3p
- hsa-miR-17-5p
- hsa-miR-186-3p
- hsa-miR-192-5p
- hsa-miR-20a-5p
- hsa-miR-20b-5p
- hsa-miR-215-5p
- hsa-miR-302a-3p
- hsa-miR-302b-3p
- hsa-miR-302c-3p
- hsa-miR-302d-3p
- hsa-miR-302e
- hsa-miR-3140-5p
- hsa-miR-3145-5p
- hsa-miR-3187-3p
- hsa-miR-3614-3p
- hsa-miR-3664-5p
- hsa-miR-367-5p
- hsa-miR-372-3p
- hsa-miR-373-3p
- hsa-miR-375-3p
- hsa-miR-378a-5p
- hsa-miR-3934-5p
- hsa-miR-4297
- hsa-miR-4423-5p
- hsa-miR-4435
- hsa-miR-4438
- hsa-miR-4454
- hsa-miR-4484
- hsa-miR-4485-5p
- hsa-miR-4531
- hsa-miR-4539
- hsa-miR-4639-3p
- hsa-miR-4680-5p
- hsa-miR-4683
- hsa-miR-4701-5p
- hsa-miR-4731-5p
- hsa-miR-4755-3p
- hsa-miR-4763-5p
- hsa-miR-4781-3p
- hsa-miR-5001-3p
- hsa-miR-5007-5p
- hsa-miR-508-5p
- hsa-miR-5089-5p
- hsa-miR-512-3p
- hsa-miR-519d-3p
- hsa-miR-519d-5p
- hsa-miR-520a-3p
- hsa-miR-520b-3p
- hsa-miR-520c-3p
- hsa-miR-520d-3p
- hsa-miR-520e-3p
- hsa-miR-520g-3p
- hsa-miR-520h
- hsa-miR-526b-3p
- hsa-miR-548an
- hsa-miR-548s
- hsa-miR-5581-5p
- hsa-miR-5589-5p
- hsa-miR-588
- hsa-miR-6131
- hsa-miR-619-5p
- hsa-miR-620
- hsa-miR-640
- hsa-miR-6501-5p
- hsa-miR-6504-3p
- hsa-miR-6506-5p
- hsa-miR-6513-3p
- hsa-miR-6747-3p
- hsa-miR-6768-3p
- hsa-miR-6777-3p
- hsa-miR-6778-3p
- hsa-miR-6790-3p
- hsa-miR-6794-3p
- hsa-miR-6821-3p
- hsa-miR-7151-3p
- hsa-miR-7151-5p
- hsa-miR-7152-3p
- hsa-miR-744-3p
- hsa-miR-764
- hsa-miR-7850-5p
- hsa-miR-8063
- hsa-miR-8079
- hsa-miR-93-5p
- hsa-miR-96-3p
